Transcription factor: ceh-39 (Homeobox protein ceh-39)
Species: Caenorhabditis elegans
Database: TFLink, small- and large-scale evidence

Targets (276):
snr-4, phb-1, snr-1, fau-1, thoc-7, imb-1, asg-2, gpap-1, mrpl-40, icd-1, set-10, madf-11, imp-2, fipr-17, zyg-1, act-1, coh-1, vha-1, sup-35, knl-3, rpn-3, rps-17, scc-1, fbxb-100, clsp-1,
rbm-25, swsn-3, alg-2, npp-7, pqn-70, wee-1.3, coa-5, ins-39, pfd-1, spcs-2, cJTB-like, par-2, bag-1, rps-3A, act-3, ints-4, rpl-28, npp-3, rfc-4, lin-36, ubc-19, sti-1, rpl-4, rsp-1, lin-9,
dpm-3, rps-20, swp-1, csn-2, apb-1, mrpl-49, hrpu-1, alg-5, cct-1, rpn-5, ceh-38, sucl-1, pmk-2, rpl-32, rps-24, fubl-2, nmat-2, ung-1, nipi-3, crn-1, cox-5A, attf-5, cul-2, ssl-1, vps-32.1,
smr-1, tasp-1, mbk-1, skr-21, attf-3, mrps-7, ife-2, dpy-30, rps-14, rsr-1, rnp-6, fbxb-58, cpsf-1, duxl-1, glr-6, nsf-1, eor-1, hpo-9, snx-13, mrpl-37, lin-53, pcn-1, ndc-80, icd-2, bra-1,
eif-3.B, urm-1, crt-1, dot-1.1, tbb-1, snr-2, acin-1, eef-2, pix-1, top-2, dyf-2, rpl-6, adr-1, rbg-3, seip-1, dhhc-10, nop-1, pinn-1, nono-1, tos-1, rde-10, cup-14, farl-11, rsp-3, kbp-4,
rpl-3, col-38, mdt-19, cox-5B, his-1, ctf-4, nxf-1, mek-5, rpl-21, hsp-60, jtr-1, dld-1, sam-4, eif-2Bbeta, prp-19, mif-3, tag-325, rpl-15, cnk-1, rpl-39, taf-6.2, act-2, cyn-8, rib-2, rpn-9,
hel-1, rpsa-1, his-2, sqv-3, pqn-53, rpl-36, epn-1, cec-4, sec-12, rsp-8, ntl-11, rsp-2, car-1, cls-2, hsp-110, eef-1A.1, cct-8, iff-2, tmem-107, hsr-9, zen-4, vps-60, rpl-18A, vha-15, tba-2,
nrde-2, uggt-1, atp-1, attf-2, cdc-6, nap-1, swsn-1, spcs-3, rpl-31, dpff-1, ifet-1, smc-5, praf-3, emb-1, rpl-35, rps-27, rab-18, lin-54, rps-23, lin-38, his-3, spk-1, rpl-12, set-26, rbc-2,
rps-27A, chup-1, cyc-2.1, rab-14, ska-3, pqbp-1.1, tbc-14, trm-2A, rpl-5, sco-1, ubc-9, sec-61.G, mrg-1, nra-2, atad-3, tra-4, tap-1, rps-10, ekl-4, rpl-37A, cdc-48.1, zfp-3, lin-7, rpl-14, mcrs-1,
snfc-5, epg-9, eif-3.C, vig-1, sup-36, col-2, drap-1, rpl-24, xnd-1, rps-12, rps-15, nrde-3, lig-1, rps-26, rab-5, rpl-29, rpl-13, mdf-2, atp-3, mig-5, ima-3, erd-2.2, ins-34, mog-4, sri-5,
atp-2, kle-2, rpl-11.2, hyls-1, rps-19, nos-3, malt-1, sqd-1, npp-1, fbxb-107, rheb-1, rpl-35A, cox-6B, alg-1, taf-11.3, hrpr-1, enpl-1, pabp-2, zwl-1, his-4, akir-1, egl-30, rpl-23, aagr-3, eef-1G,
unc-40
